Organism: Homo sapiens
Source: miEAA, NPInter mature

microRNAs (1):
- hsa-miR-106a-3p

microRNA set: LA16c-316G12.2
